Gene set: SP2 human
Species: Homo sapiens
Database: Enrichr library TRRUST Transcription Factors 2019
Set type: curated targets of a transcription factor
Resource: https://www.grnpedia.org/trrust/

Genes (9):
- CEACAM1 (CEA cell adhesion molecule 1)
- PAPSS2 (3'-phosphoadenosine 5'-phosphosulfate synthase 2)
- TRA (T cell receptor alpha locus)
- MAT2A (methionine adenosyltransferase 2A)
- MMP9 (matrix metallopeptidase 9)
- DNMT3B (DNA methyltransferase 3 beta)
- CD14 (CD14 molecule)
- HSD17B2 (hydroxysteroid 17-beta dehydrogenase 2)
- DNMT3A (DNA methyltransferase 3 alpha)
